Organism: Bos taurus
Source: Gene Ontology annotations
Aspect: biological process
Evidence codes: IEA electronic annotation

Genes annotated directly (1):
- TRPM4 (transient receptor potential cation channel subfamily M member 4): involved in, IEA

Further genes annotated to more specific terms (15):
IL4, TRAF2, IL1B, NLRP3, TRAF6, IL18, TBX21, RSAD2, FZD5, DENND1B, CD81, FOXP3, G3X886, SMAD7, IL18R1

GO term: regulation of T cell cytokine production
Any process that modulates the frequency, rate, or extent of T cell cytokine production.
Identifier: GO:0002724
Synonyms: regulation of T lymphocyte cytokine production; regulation of T-cell cytokine production; regulation of T-lymphocyte cytokine production
Parent terms: is a regulation of T cell mediated immunity; is a regulation of cytokine production involved in immune response
Regulates: regulates T cell cytokine production
Child terms with annotated genes: negative regulation of T cell cytokine production (3); positive regulation of T cell cytokine production (13); regulation of T-helper 2 cell cytokine production (6); regulation of T-helper 1 cell cytokine production (4)
